CTD Gene-Chemical Interactions
Organism: Homo sapiens
Source: Harmonizome
Chemical-gene interactions curated from literature

triethanolamine: KCNK18
pazopanib: ABCB11
phenyltin: CGB3
microcystin-LF: MAPT, SLCO1B1, SLCO1B3
1,4-diaminoanthraquinone: ESR1
darglitazone: PPARG
Aroclor 1016: SLC6A3
VX680: ABL1, AURKA, BCR, BIRC5, CENPA
RTI 121: SLC6A3
n-hexadecane: CXCL8, IL1A, IL6
EMD 527040: MMP9
eutigoside C: IL6, NOS2, TNF
Brompheniramine: KCNH2, SCN5A, SLC22A2
  Pheniramine in which the hydrogen at position 4 of the phenyl substituent is substituted by bromine. A histamine H1 receptor antagonist, brompheniramine is used (commonly as its maleate salt) for the symptomatic relief of allergic conditions, including rhinitis and conjunctivitis. (Chemical Entities of Biological Interest Ontology, CHEBI_3183)
cephaelin: CCL2, CCL4, CCL5, CXCL8, IL6R, VEGFA
olprinone: AKT1, HMOX1, PDE3A
SAR 020106: CHEK1
allergovit: IFNG, IL4R
3,4-epoxy-1-butene: CYP2E1, XPC
PENTA: F2
si-wu-tang: NFE2L2
carbohydrazide: SLC14A1
  A hydrazide consisting of hydrazine carrying one or more carboacyl groups. (Chemical Entities of Biological Interest Ontology, CHEBI_35363)
6-deisopropylatrazine: ESR1, PDE4A, POMC
1-deazaadenosine: ADORA1
fenoxycarb: ABCB1, ACHE, CHRNA3, CHRNA4, CHRNB2, CHRNB4
  A carbamate ester that is the O-ethyl carbamate of 2-(4-phenoxyphenoxy)ethylamine. (Chemical Entities of Biological Interest Ontology, CHEBI_5009)
propionamide: EPHX1
  A monocarboxylic acid amide obtained by the formal condensation of propionic acid with ammonia. (Chemical Entities of Biological Interest Ontology, CHEBI_45422)
SEW2871: S1PR1
A 68930: DRD1, DRD5
vorozole: CYP19A1, CYP1A1
ZK 119010: STS
chlorodibromomethane: PCNA
  An organochlorine compound that has formula CHBr2Cl. (Chemical Entities of Biological Interest Ontology, CHEBI_34627)
